Ferroptosis suppressors, FerrDb: gene and evidence
Organism: Homo sapiens
Each line gives the evidence, then the gene.

PRDM16 suppresses ferroptosis to protect against sepsis-associated acute kidney injury by targeting the NRF2/GPX4 axis [PRDM16 promotes Nrf2, Nrf2 promotes GPX4, GPX4 inhibits Ferroptosis; validated; PMID 39549609] -> PRDM16
LDHB deficiency sensitizes KRAS-mutant NSCLC cells to ferroptosis inducers [LDHB inhibits STAT1, STAT1 inhibits SLC7A11, SLC7A11 inhibits Ferroptosis; validated; PMID 39643712] -> LDHB
LRP1B Inhibited Ferroptosis by Upregulating SLC7A11 [LRP1B promotes STAT3, STAT3 promotes SLC7A11, SLC7A11 inhibits Ferroptosis; validated; PMID 39660409] -> LRP1B
M2 Macrophage-Derived Exosomal circ_0088494 Inhibits Ferroptosis via Promoting H3K4me1 Modification of STEAP3 in Cutaneous Squamous Cell Carcinoma [circ_0088494 promotes STEAP3, STEAP3 inhibits Ferroptosis; validated; PMID 39692268] -> circ_0088494
Decreasing the level of FTH1P8 counteracted docetaxel resistance and facilitated docetaxel-induced ferroptosis, which is characterized by an increase in intracellular Fe2+ concentration, lipid peroxidation levels (lipid ROS), reactive oxygen species (ROS) accumulation, malondialdehyde (MDA) production and mitochondrial damage, a decrease in the Fe3+ concentration and glutathione (GSH) content, and the ability to inhibit hydroxyl radical (·OH) and the mitochondrial membrane potential (MMP) [FTH1P8 inhibits Ferroptosis; validated; PMID 39332191] -> FTH1P8
T cell-specific deletion of Plpp1 impaired antitumor immunity and promoted T cell death by ferroptosis [PLPP1 inhibits Ferroptosis; validated; PMID 39208806] -> PLPP1
Functionally, SOX4 knockdown hampered proliferation and promoted ferroptosis of EC cells [SOX4 inhibits Ferroptosis; validated; PMID 39318043] -> SOX4
Overexpression of EBLN3P inhibits ferroptosis to increase radioresistance in CRC cells [EBLN3P promotes VIRMA, VIRMA inhibits Ferroptosis; validated; PMID 38843497] -> EBLN3P
Overexpression of FLT3 could inhibit autophagy and ferroptosis in BC cells, a regulation that was restored upon the addition of mitochondrial autophagy inducers [FLT3 inhibits Ferroptosis; validated; PMID 39536858] -> FLT3
FAM230B knockdown favored ferroptosis and increased BTF3 expression, while its overexpression mitigated erastin-induced ferroptosis in GC cells [FAM230B inhibits miR-27a-5p, miR-27a-5p inhibits BTF3, BTF3 inhibits Ferroptosis; validated; PMID 39278369] -> FAM230B
Additionally, BTF3 overexpression was found to negate miR-27a-5p's ferroptosis-promoting effects in GC cells [BTF3 inhibits Ferroptosis; validated; PMID 39278369] -> BTF3
Transcription factor NFYA suppressed ferroptosis in LUAD cells by transcriptionally downregulating PEBP1 [NFYA inhibits PEBP1, PEBP1 promotes Ferroptosis; validated; PMID 38996537] -> NFYA
TBX2 suppressed Cisplatin-induced ferroptosis through up-regulating FSP1 expression level in EC cells. On the contrary, knockdown of TBX2 reduced FSP1 expression and significantly promoted Cisplatin-induced ferroptosis [TBX2 promotes FSP1, FSP1 inhibits Ferroptosis; validated; PMID 39325362] -> TBX2
Notably, USP18 maintains FTO stability, contributing to the removal of NCOA4 m6A modification and the suppression of NCOA4 translation, which consequently inhibits ferritinophagy-mediated ferroptosis to attenuate cerebral I/R injury [USP18 promotes FTO, FTO inhibits NCOA4, NCOA4 promotes Ferroptosis; validated; PMID 39331352] -> USP18
As expected, the levels of the ACSL4 and COX2 ferroptosis markers were significantly increased in Ishikawa and HEC-1A cells after RAB17 knockdown, while the levels of the FHC, GPX4, and SLC7A11 ferroptosis inhibitors were significantly decreased after RAB17 knockdown [RAB17 inhibits TFRC, TFRC promotes Ferroptosis; deduced; PMID 39242574] -> RAB17
Knockdown of SLC16A3 decreases extracellular lactate concentration in hepatocellular carcinoma, alleviates hypoxia and induces ferroptosis [SLC16A3 inhibits Ferroptosis; validated; PMID 39303526] -> SLC16A3
Knockdown of SMYD2 promotes ferritinophagy-dependent ferroptosis in PC cells [SMYD2 inhibits Ferroptosis; validated; PMID 39089637] -> SMYD2
Furthermore, SIRT5 overexpression suppressed LPS‐induced ferroptosis [SIRT5 promotes FSP1, FSP1 inhibits Ferroptosis; validated; PMID 39713961] -> SIRT5
Overexpressing HOXA5 inhibited ferroptosis in an in vitro model of LPS‐induced septic lung damage [HOXA5 promotes FSP1, FSP1 inhibits Ferroptosis; validated; PMID 39713961] -> HOXA5
CREG1 overexpression alleviated myocardial damage and inhibited DOX-induced ferroptosis in the myocardium [CREG1 promotes FBXW7, FBXW7 inhibits FOXO1, FOXO1 promotes PDK4, PDK4 promotes Ferroptosis; validated; PMID 39094399] -> CREG1
HMGB3 overexpression decreased IFN-γ-driven ferroptosis in TNBC cells [HMGB3 inhibits Ferroptosis; validated; PMID 39660968] -> HMGB3
Genetic depletion of OSGIN1 or NFE2L2 similarly promotes ferroptosis, while re-expression of OSGIN1 rescues ferroptosis resistance in NFE2L2-knockout cells, both in vitro and in animal models [OSGIN1 inhibits Ferroptosis; validated; PMID 39571229] -> OSGIN1
Inhibition of TRIM72 partially reverses the inhibitory effect of MLL1 inhibition on ferroptosis of HTR-8/SVneo cells [TRIM72 inhibits ADAM9, ADAM9 promotes Ferroptosis; validated; PMID 39709463] -> TRIM72
GPR37 promotes colorectal cancer against ferroptosis by reprogramming lipid metabolism via p38-SCD1 axis [GPR37  promotes SCD1, SCD1 inhibits Ferroptosis; validated; PMID 39306652] -> GPR37
Furthermore, we discovered that ALDH1A1 suppresses the efficacy of KRAS inhibitors by counteracting ferroptosis [ALDH1A1 inhibits Ferroptosis; validated; PMID 39317105] -> ALDH1A1
